Organism: Homo sapiens
Source: Enrichr library Rummagene transcription factors
Set type: gene sets mined from supplementary tables of open-access papers
Resource: https://rummagene.com/

Genes (128):
ABHD12, ADGRG6, AP3M2, AP4M1, ATP2C1, B3GALNT1, BLOC1S1, CACHD1, CCNC, CD99L2, CEBPD, CEMIP2, CNNM3, CNOT10, CREB3L4, CSPP1, CTDSPL, CYC1, DACH1, DCTN3, DNAJC3, EBPL, EPHB3, ERBB2, ERMP1,
ETFRF1, FAM131A, FAM3C, FOXO1, GAS2L3, GFM1, GFRA1, GGCT, GTSE1, HADH, HCCS, HDDC2, HEY1, IGSF3, IL17RB, IL6, IRX3, IRX5, ISG15, ITSN1, KLHL18, LAP3, LMBR1, MANBA, MAP2K3,
MARCKS, MBD6, MGST2, MPRIP, MRPL41, MYOM1, NCOA1, NDFIP2, NDUFA6, NDUFS3, NENF, NME7, P2RX3, PCNX2, PEX16, PGK1, PIN1, PINK1, PLPP5, POLQ, PRICKLE1, PTPN13, QTRT2, RARA, RBPMS,
REPS2, RGS16, RNASEL, RNF13, RNF144B, RNF5, SAMD11, SAMD4B, SCAP, SCYL3, SHMT1, SIAH2, SLC25A20, SLC38A1, SLC39A1, SLC41A3, SMG7, SOCS6, SOX2, SOX9, SRP19, SRP9, TAF6, TAP1, TIPRL,
TMC4, TMEM11, TMEM39B, TMEM62, TNFRSF1A, TRAPPC2, TRAPPC5, TRPC4AP, TSC22D1, TTLL5, UBE2D3, UBFD1, UBQLN2, UGT2B10, UGT2B11, UGT2B15, UGT2B17, UGT2B28, UGT2B4, UGT2B7, UNC13D, USP1, USP13, USP22, VBP1,
YWHAG, ZFAND1, ZNF777

Gene set: PMC4838354-supp Gkv1491 nar-01150-met-k-2015-File011.xlsx-Differentially Expressed genes-Differntially Expressed PBX1 And NOTCH3 Common Genes Under siNOTCH3 FC 1 3 PBX1
Study: PMC4838354
